# GOBP_NEGATIVE_REGULATION_OF_RESPONSE_TO_EXTERNAL_STIMULUS

Organism: Mus musculus
Source: MSigDB 2026.2.Mm, GO biological process

negative regulation of response to external stimulus

Members (449):
Tnfaip6, Smim30, Pbk, Il20rb, Npy, Gpx2, Socs3, Grin3a, Slamf8, Slc12a2, Proc, Cnot7, Tnfaip8l2, Trafd1, C1qtnf3, Tmx1, Fgg, Cers2, Apoh, Siglech, Mir7578, Robo1, Irgm2, Oas1e, Cep63,
Rtn4rl1, Tgfb1, Plxna3, Fcgr2b, Il17a, Serpinb9, Il4, Cxcl13, Nlrp4a, Foxf1, Nectin2, Mapkbp1, Ndfip1, Il22, Ywhaz, Oas1h, Ptpn6, Ldlr, Tnr, Cx3cl1, Reg3a, Tmprss6, Npy1r, Klrk1, Nr1h3,
Trib1, Zdhhc18, Il22b, Crk, Gpx1, Hdac6, Fpr2, Il2, Clasp1, Lrfn5, Rin3, C1qtnf12, Ubac2, Tff2, Npy5r, Alox5, Nfkbil1, Dvl1, Banf1, Tyro3, Phldb2, Acod1, Dpp4, Foxp3, St6gal1,
Ptger4, Abr, Hrg, Bcr, Ccr1, Kng1, Nlrp4e, Ppp3cb, Mif, Grin1, Serpinb9b, Extl3, Mul1, Sema5a, Klrb1b, Ryk, Prmt2, Prkg1, Wnt3, Ranbp2, Grk1, Igf1, Pparg, Kng2, Nlgn3,
Otulin, Lgals9, Angpt1, Traf3ip1, Pdgfb, Cd109, Plat, Adora1, Cx3cr1, Ctla2a, Tnfrsf1b, Isg15, Rtn4, Itch, Rgma, Htra1, Clec12a, Il2ra, Pten, Il33, Parp1, Nr1d1, Angpt2, Mdga1, Ptpn2,
Gata3, Ptprs, Gper1, Oas1c, Serpinb9d, Smpdl3b, Drd3, Plg, Serpinb9g, Pomc, Mkrn2, Rnf26rt, Fignl2, Psmb4, Aph1b, A2m, Fam3a, Klrd1, Dcst1, Abhd17a, Cactin, Nectin4, Ptgis, Cd200r3, Trex1,
Fem1al, Frk, Macir, Cd96, Grn, Stat3, Irak3, Oas1d, Gfer, Rora, Nod2, Tpsab1, Siglecg, Klre1, Dbn1, C1qbp, Isl1, Robo2, Gpr17, Nr4a3, Bace1, D130043K22Rik, 1700017B05Rik, Gstp1, Gps2,
Rtn4r, Vsig4, Git1, Hamp, Metrnl, Uaca, Ghrl, Nbl1, C5ar2, Nlrp3, Cacnb3, Mir147, Adora2a, Mettl3, Dnaja3, AI182371, Sharpin, Adamts18, Trim38, Muc16, Oas1f, Stat2, Ajap1, Vtn, Serpinb9e,
Prkcd, Clasp2, Psg23, Gigyf2, Fam76b, Aph1c, Ttll12, Tafa3, Nlrp6, Mmrn1, Nr1h2, Rb1, Il12b, Cd200l1, Mvk, Pdcd10, Ash1l, Adtrp, Mefv, Serping1, Wfdc1, Acp5, Gpr18, Epha4, Slit1,
Siglece, Ahr, Mmp28, Trim65, Ier3, Fgb, Cyld, Sema3a, Ptgr1, Cd69, Stap1, Anxa5, Ctnna2, Trim21, Slit2, Pf4, Fabp7, Mdk, Serpinb9f, Ppp1r13l, Prdx2, Serpinb9c, Reg3g, Dusp1, Atg5,
Tnf, Wnt4, Drd4, C1qtnf1, Adcyap1, Smad3, Cd200r4, Aoah, Arg1, Sh2d1b2, Fem1a, Pla2g5, Thbs1, Hgf, Cdh5, Pim1, Sh2d1b1, Fgl2, Irgm1, Clec2d, Rnf26, Gba1, Nlrp4b, Krt1, Serpine1,
Lrig2, Prdm1, Ilrun, Serpine2, Gstp2, Sema3f, Eppk1, Apoe, Chd8, Neo1, Chrna7, Syt11, Elf4, Selenos, F11, Ifi207, Mfhas1, F12, Tmsb4x, Tnfaip3, Usp38, Spn, Nt5c2, Clec12b, Ppm1b,
Cask, Cd33, Notch1, Ythdf3, Alox12, Tfpi, Ffar4, Il22ra2, Eif4e2, Susd4, Ifnb1, Cd200r2, Dtx4, Cxcl17, Dsg2, Dhx58, Arrb2, Nlrc5, Ceacam1, Tarbp2, Havcr2, Fndc4, Pdgfa, Ccn3, Gpr31b,
Fxr1, Fgf2, Mmp12, Myoz1, Ins1, Tap1, Arr3, Grid2, Aif1, Hc, Cd24a, Defb21, Vps35, Dusp3, Plaur, Pla2g10, Mtor, Ltf, Lyar, Nlrc3, Grb2, Arg2, Muc19, Rabgef1, Pvr,
Adipoq, Plau, Nrxn1, Gp1ba, Pglyrp1, Ghsr, Inpp5d, Usp15, Sbno1, Sh2b3, Nt5e, Trem2, Wnt3a, Sirpa, Nmi, Cd200, Nr1h5, Cd9, Nrp1, Tafa5, Slc39a8, Il10ra, Kremen1, Klkb1, Nfatc1,
Sod1, Cpb2, Trim45, Oas1a, Tspan8, Il22ra1, Nlrp12, Dusp10, Ins2, Nfkb1, Samhd1, Rps19, Tigit, Ppara, Trpv1, Ccl2, Il10, Arnt, Nlrx1, Aurkb, Cd200r1, Nr1d2, Cd276, Cyp19a1, Rho,
Socs5, Anxa2, Drd2, Ets1, Mcoln1, Adar, F2, Serpinb9h, Otop1, Coro1b, Oas3, Zfp36, Igf2, Lpcat3, Igtp, Nr1h4, Tnfrsf1a, Fga, Slc6a3, Tap2, Apoa1, Wnt5a, Parp14, Cntnap2, Pdgfra,
Cst7, Grem1, Ythdf2, Sfn, Rtca, Thbd, Atg12, Xylt1, Inpp5f, Ddx39a, Gp5, Il13, Usp18, Nlrp4c, Enpp3, Ada, Nr5a2, Nlrp4f, Psma1, Ubash3b, Pcbp2, Serpinf2, Padi2, Cd44

Exact source: GO:0032102
